Organism: Homo sapiens
Source: ChEA3 tissue library, lymphatic
Content: genes co-expressed with the factor in samples of this tissue

Co-expressed genes (300):
NAA30 ZNF510 IPO8 MAP4K5 GPRASP3 C17orf67 KIDINS220 ZNF776 YTHDC2 RC3H2 MBTD1 GCC1 FHIP2A AP4E1 USP27X SCAF8 ZFP91 LEMD3 SKIC3 ZNF770 ZNF112 GIGYF2 MED23 ARHGAP12 ECPAS
ZNF528 CHML MBTPS1 SLC9B1 INVS RNF169 DTWD2 FBXL3 AKAP10 NEDD1 UBR3 RANBP6 SECISBP2L GXYLT1 ZYG11B ATP11B DDI2 CEP162 EXOC5 AASDH STAG1 APPL1 ANKRD28 TRIP11 STIMATE
RP11-228M15.1 JHY ZNF514 BICD2 ANKIB1 PRRG2 TRAPPC6B CTBP2P8 PIH1D2 ZNF252P CHD6 ZNF614 MEGF10 ZNF697 NPM1P39 KLHL9 TTC27 UTRN NUP133 EIF4B HSP90AB3P POLR2CP1 ZNF678 TMTC3 HNRNPA3P6
RP11-117N2.2 CLASP2 ZNF780A TBC1D12 MEMO1P1 RP11-548H18.2 TGIF2-RAB5IF DENND11 UBXN7 RP11-329A14.1 GOPC BUD13P1 ZNF181 RANBP2 RB1CC1 SPTAN1 TTC23L ICE1 WWC2 ARMCX5 SNURF PJA2 AC068522.4 TRIM23 DOP1A
USP25 HECTD1 THRAP3P1 DNAAF8 ZNF792 CRIPTOP5 NBAS MATR3 RP11-472B18.1 SACS HERC2 ICE2 DISP1 FEM1B CLHC1 DUSP8P5 CAPS2 ZNF644 ZNF829 ERBIN MORF4L1P1 RP11-100N21.1 FER RP11-540D14.8 CBX3P9
CTD-2561J22.3 NUDT4B NUDT4P2 ANKRD26 NAPB TRIM35 FAM114A2 MPRIPP1 FTH1P12 RGPD8 UBE3A RP11-490H24.5 TASOR RP11-46A10.6 RP11-397G5.2 CPEB3 CEP76 CBX3P1 AC084219.2 RP11-536C10.12 IGHV3-62 CTC-329H14.1 KCTD20 RP11-216N14.7 HK2P1
TCEAL6 PUDPP2 NPHP1 RPL13AP25 RNF6 PSORS1C1 PDILT LRFN1 AGGF1 RP11-261C10.8 KRT8P31 STMN1P1 VIRMA TBC1D3JP FABP5P11 ZNF480 OR14K1 RP11-326E7.1 RP13-383K5.4 ZFYVE9P1 ACSBG2 RP11-162P23.2 FTH1P11 DDX20 ATL3
H2BC19P ARFGEF1 GABPA DHX40 AGTPBP1 UNC93B3 RPL26P19 PIGN BBS7 MYRIP RAB3GAP1 MTMR6 ZNF418 ZNF841 FADS6 SLK SUPT16H FANCM MIB1 TOP2B DDHD2 SGK3 TRIM44 VDAC1P4 MRO
MGA LTN1 FBXO3 MAGT1 AGPS RP11-618P17.4 KIAA1143 IGHV1OR15-3 STAG2 FTH1P10 PRDM10 WDR35 PARP4 ZNF260 ADNP2 ZNF14 HEATR5A RP11-887P2.3 ZDHHC17 RPL36AP48 MFN1 TRUB1 PPM1E C20orf144 PCNX4
ZNF148 TMLHE NBR1 NAP1L1P2 TBCEL ATP6V1C1 BCLAF1 BRWD1 GALNT10 RP11-255H23.2 C2orf69 TRAPPC8 RBMS3 ATP8B5P ZNF324B AC127070.1 SCD5 ATG2B MAB21L1 MACF1 PURB ZNF12 OPA1 LNX2 NECTIN3
ZNF208 ZNF786 ADAMTS20 VPS35 INTS13 REST DIP2B RALYL MYL10 TCAF1P1 NR1D2 TOGARAM1 TNPO1 PANK3 ACAP2 PAPOLB FTH1P20 CCDC93 R3HCC1L EFCAB13 MS4A6E RAPGEF2 ANKRD61 TMX4 SMARCAD1
EPS15 FAM74A4 BTBD1 SMARCA5 TRAPPC10 ZNF627 SLF2 RP4-635A23.4 OSBP CALHM5 CEP350 C1orf216 ENTPD7 TNKS2 AC006486.9 CTD-2245F17.3 PAQR3 ZNF441 XPO4 NSFP1 SMAD4 APH1B CRNKL1 RUFY2 RELL1

Transcription factor: ZNF354C (zinc finger protein 354C)
